immunodeficiency 33
Mus musculus, Alliance of Genome Resources disease annotations

A combined immunodeficiency characterized by early-onset severe infection and variable immunological abnormalities that has material basis in hemizygous mutation in the IKBKG gene on chromosome Xq28.

Identifier: DOID:0112003
Synonyms: AMCBX1; atypical mycobacterial infection, disseminated, X-linked 1; Atypical Mycobacterial Infection, Familial Disseminated, X-Linked 1; atypical mycobacteriosis, familial, X-linked 1; IMD33; IMMUNODEFICIENCY 33, MYCOBACTERIOSIS, X-LINKED
Parent terms: is a X-linked recessive disease; is a combined immunodeficiency; is a Nontuberculous Mycobacterium Infections
Evidence codes: IEA electronic annotation

Associated genes (1):
- Ikbkg (inhibitor of kappaB kinase gamma): implicated via orthology, IEA based on IKBKG (Hsa)
